Organism: Homo sapiens
Source: Enrichr library GO Biological Process 2026
Set type: genes annotated to a Gene Ontology biological process
Resource: http://www.geneontology.org/

Genes (33):
- ARRB1 (arrestin beta 1)
- BPI (bactericidal permeability increasing protein)
- C1QTNF3 (C1q and TNF related 3)
- C5AR2 (complement C5a receptor 2)
- CD200 (CD200 molecule)
- CD200R1 (CD200 receptor 1)
- CX3CL1 (C-X3-C motif chemokine ligand 1)
- ELF4 (E74 like ETS transcription factor 4)
- FOXJ1 (forkhead box J1)
- GAS6 (growth arrest specific 6)
- GBA1 (glucosylceramidase beta 1)
- GHRL (ghrelin and obestatin prepropeptide)
- GHSR (growth hormone secretagogue receptor)
- IL10 (interleukin 10)
- IL37 (interleukin 37)
- IRAK3 (interleukin 1 receptor associated kinase 3)
- LILRB4 (leukocyte immunoglobulin like receptor B4)
- NCKAP1L (NCK associated protein 1 like)
- NLRC3 (NLR family CARD domain containing 3)
- NLRP12 (NLR family pyrin domain containing 12)
- NMB (neuromedin B)
- NMBR (neuromedin B receptor)
- ORM1 (orosomucoid 1)
- PTPN22 (protein tyrosine phosphatase non-receptor type 22)
- PTPN6 (protein tyrosine phosphatase non-receptor type 6)
- SELENOS (selenoprotein S)
- SIRPA (signal regulatory protein alpha)
- SLAMF1 (signaling lymphocytic activation molecule family member 1)
- SYT11 (synaptotagmin 11)
- TLR4 (toll like receptor 4)
- TNF (tumor necrosis factor)
- TNFAIP3 (TNF alpha induced protein 3)
- ZC3H12A (zinc finger CCCH-type containing 12A)

Gene list: Negative Regulation of Interleukin-6 Production (GO:0032715)
